Organism: Drosophila melanogaster
Source: FlyBase gene groups

Runt domain transcription factors (RUNT) (4):
- RunxB (Runt related B)
- RunxA (Runt related A)
- run (runt)
- lz (lozenge)

Core binding factor beta (CBFB) (2):
Bgb, Bro

Gene group: Core binding factor (CBF)
Identifier: FBgg0000769
Child terms with annotated genes: Runt domain transcription factors (RUNT) (4); Core binding factor beta (CBFB) (2)
